Organism: Bos taurus
Source: Gene Ontology annotations
Aspect: biological process
Evidence codes: IEA electronic annotation

Genes annotated directly: involved in, IEA (8):
PFAS IMPDH2 GART GMPS ADSL IMPDH1 ATIC PPAT

Further genes annotated to more specific terms (4):
- ADA (adenosine deaminase)
- AMPD1 (adenosine monophosphate deaminase 1)
- E1BA06
- HPRT1 (hypoxanthine phosphoribosyltransferase 1)

GO term: GMP biosynthetic process
The chemical reactions and pathways resulting in the formation of GMP, guanosine monophosphate.
Identifier: GO:0006177
Synonyms: GMP anabolism; GMP biosynthesis; GMP formation; GMP synthesis
Parent terms: is a purine ribonucleotide biosynthetic process; is a purine ribonucleoside monophosphate biosynthetic process; is a GMP metabolic process
Child terms with annotated genes: GMP salvage (4)
